Organism: Homo sapiens
Source: Harmonizome dataset GO Biological Process Annotations 2025
Set type: biological process
Association: gene-biological process associations from curated gene annotations
Measurement: association by literature curation

Genes (30):
STAU2, JAK1, TJP1, RELN, CGNL1, NLGN2, HEG1, STAU1, NLGN1, MPP4, MPP3, MARVELD3, NECTIN1, BSN, SHANK1, LLGL1, JAM3, PCLO, TJP3, ARHGEF18, NRXN1, NPHS1, HEPACAM, DLG1, MPP2,
PKN2, TJP2, DSPP, KIF3A, FERMT2

Set: protein localization to cell junction
A process in which a protein is transported to, or maintained in, a location within a cell junction. (Gene Ontology, GO_1902414)
Link: http://amigo.geneontology.org/amigo/term/GO:1902414
